regulation of intrinsic apoptotic signaling pathway (GO:2001242)
Homo sapiens, miEAA, GO Annotations indirect mature

microRNAs (164):
hsa-miR-4744, hsa-miR-5695, hsa-miR-7110-3p, hsa-miR-4739, hsa-miR-3652, hsa-miR-16-5p, hsa-miR-106a-5p, hsa-miR-335-5p, hsa-miR-7161-5p, hsa-miR-6833-3p, hsa-miR-1245b-5p, hsa-miR-1233-3p, hsa-miR-135a-5p, hsa-miR-98-5p, hsa-miR-6894-5p, hsa-miR-130b-3p, hsa-miR-6873-3p, hsa-miR-4528, hsa-miR-561-5p, hsa-miR-375-3p, hsa-miR-6744-3p, hsa-miR-519d-5p, hsa-miR-4768-5p, hsa-miR-32-3p, hsa-miR-1304-5p,
hsa-miR-605-5p, hsa-miR-4328, hsa-miR-7154-3p, hsa-miR-942-5p, hsa-let-7b-3p, hsa-miR-4733-5p, hsa-miR-323a-5p, hsa-miR-3922-5p, hsa-miR-20b-5p, hsa-miR-500a-5p, hsa-miR-4789-5p, hsa-miR-520d-5p, hsa-miR-15b-5p, hsa-miR-603, hsa-miR-6817-3p, hsa-miR-5571-3p, hsa-miR-211-3p, hsa-miR-2682-3p, hsa-miR-193b-5p, hsa-miR-181c-5p, hsa-miR-4270, hsa-miR-125b-1-3p, hsa-miR-4666a-3p, hsa-miR-3667-3p, hsa-miR-548t-5p,
hsa-miR-877-3p, hsa-miR-378a-5p, hsa-miR-3975, hsa-miR-300, hsa-miR-27a-3p, hsa-miR-515-5p, hsa-miR-4441, hsa-miR-3924, hsa-miR-1321, hsa-miR-3667-5p, hsa-miR-1-3p, hsa-miR-3156-3p, hsa-miR-3142, hsa-miR-519e-5p, hsa-miR-182-5p, hsa-miR-6764-5p, hsa-miR-93-5p, hsa-miR-4263, hsa-miR-27b-3p, hsa-miR-6749-3p, hsa-miR-527, hsa-miR-526b-3p, hsa-miR-3140-5p, hsa-miR-6892-3p, hsa-miR-519c-3p,
hsa-miR-4430, hsa-miR-6499-3p, hsa-miR-384, hsa-miR-518a-5p, hsa-miR-17-3p, hsa-miR-181b-5p, hsa-miR-33a-5p, hsa-miR-876-3p, hsa-miR-362-5p, hsa-miR-17-5p, hsa-miR-4757-5p, hsa-miR-4751, hsa-miR-7106-5p, hsa-miR-5580-3p, hsa-miR-20a-5p, hsa-miR-548az-5p, hsa-miR-4756-5p, hsa-miR-576-5p, hsa-miR-4509, hsa-miR-450b-5p, hsa-miR-195-5p, hsa-miR-329-3p, hsa-miR-6765-5p, hsa-miR-1225-3p, hsa-miR-3135b,
hsa-miR-186-5p, hsa-miR-6754-5p, hsa-miR-524-5p, hsa-miR-1200, hsa-miR-519b-3p, hsa-miR-519a-3p, hsa-miR-3941, hsa-miR-642a-5p, hsa-miR-659-5p, hsa-miR-548u, hsa-miR-520h, hsa-miR-765, hsa-miR-519d-3p, hsa-miR-126-5p, hsa-miR-1236-3p, hsa-miR-922, hsa-miR-766-5p, hsa-miR-186-3p, hsa-miR-4775, hsa-miR-6807-5p, hsa-miR-124-3p, hsa-miR-676-5p, hsa-miR-411-3p, hsa-miR-4477a, hsa-miR-2467-5p,
hsa-miR-2276-5p, hsa-miR-381-3p, hsa-miR-4753-5p, hsa-miR-3621, hsa-miR-3188, hsa-miR-520g-3p, hsa-miR-6740-3p, hsa-miR-4469, hsa-miR-7975, hsa-miR-5011-5p, hsa-miR-548aw, hsa-miR-5094, hsa-miR-6781-3p, hsa-miR-197-3p, hsa-miR-335-3p, hsa-miR-6515-3p, hsa-miR-380-3p, hsa-miR-6845-3p, hsa-miR-106b-5p, hsa-miR-362-3p, hsa-miR-4495, hsa-miR-656-5p, hsa-miR-1915-3p, hsa-miR-4301, hsa-miR-379-3p,
hsa-miR-744-5p, hsa-miR-1251-3p, hsa-miR-4799-5p, hsa-miR-8485, hsa-miR-3685, hsa-miR-188-3p, hsa-let-7a-3p, hsa-let-7f-1-3p, hsa-miR-320a-3p, hsa-miR-6884-5p, hsa-miR-142-3p, hsa-miR-98-3p, hsa-miR-485-5p, hsa-miR-15a-5p
